Signature: Immune_Kong10_12genes_ImmPort_TGF-betaFamilyMemberReceptors
Species: Homo sapiens
Database: GeneSigDB
Description: ImmPort genelist of cytokine receptors: TGF-beta Family Member Receptors 40504
Tissue: Immune
Study organism: Human
Platform: N/A
Source paper: PMID 20460173, ImmPortTGF-betaFamilyMemberReceptors1

Genes (12):
- TGFBR1 (transforming growth factor beta receptor 1)
- ACVR2B (activin A receptor type 2B)
- ACVR2A (activin A receptor type 2A)
- BMPR2 (bone morphogenetic protein receptor type 2)
- AMHR2 (anti-Mullerian hormone receptor type 2)
- BMPR1A (bone morphogenetic protein receptor type 1A)
- BMPR1B (bone morphogenetic protein receptor type 1B)
- ACVR1B (activin A receptor type 1B)
- ACVRL1 (activin A receptor like type 1)
- TGFBR2 (transforming growth factor beta receptor 2)
- ACVR1C (activin A receptor type 1C)
- TGFBR3 (transforming growth factor beta receptor 3)
